microRNA set: TMEM179B
Species: Homo sapiens
Database: miEAA, miRTarBase mature

microRNAs (2):
- hsa-miR-10a-5p
- hsa-miR-124-3p
